il18bp
Homo sapiens, Harmonizome dataset GeneRIF Biological Term Annotations

interleukin 18 binding protein. The protein encoded by this gene functions as an inhibitor of the proinflammatory cytokine, IL18. It binds IL18, prevents the binding of IL18 to its receptor, and thus inhibits IL18-induced IFN-gamma production, resulting in reduced T-helper type 1 immune responses. This protein is constitutively expressed and secreted in mononuclear cells. Elevated level of this protein is detected in the intestinal tissues of patients with Crohn's disease. Alternatively spliced transcript variants encoding different isoforms have been described for this gene. [provided by RefSeq, Feb 2011] (NCBI Entrez Gene Database, 10068)

Set type: biological term
Association: gene-biological term associations from literature-supported statements describing functions of genes
Measurement: association by literature curation

Genes (6):
IL18, IL37, IL18R1, STAT1, IL18BP, IL33
